Gene list: chromatin (GO:0000785)
Species: Danio rerio
Database: FishEnrichr library GO Cellular Component 2018
Set type: genes annotated to a Gene Ontology cellular component

Genes (119):
asxl1, asxl2, bmal1b, brpf1, cdk12, cdk13, cdk9, clocka, cops9, dffa, dffb, dpf1, dpf2, dpf2l, dpf3, dscc1, eme1, eme2, esco2, fbxl6, foxh1, h1m, h2ax, h2ax1, h2az2a,
h2az2b, hat1, her2, hira, hist1h2a1, hist1h2a10, hist1h2a5, hist2h2l, irag2, irf4a, jmjd1ca, jmjd1cb, jun, junba, junbb, jund, june, kat5a, kat5b, kat6a, kat6b, kat7a, kat7b, kat8, kdm1a,
kdm3b, kdm6a, kdm6al, kdm6ba, kdm6bb, klf6a, klhdc3, loxl2a, loxl2b, macroh2a1, macroh2a2, mau2, mcmbp, mecp2, mef2aa, mef2ab, mef2b, mef2ca, mef2cb, mef2d, men1, mis18a, mre11a, myb, nipbla,
nipblb, nr1d1, oip5, paf1, parpbp, pcid2, pds5a, pds5b, phf10, polr3g, polr3gla, polr3glb, pparda, prmt6, rad17, rad50, rb1, rbl1, rbl2, rsf1a, rsf1b, setd3, si:ch1073-153i20, si:ch211-113a14, sin3aa,
sin3ab, sin3b, skic8, supt6h, tbx16, tbx6, tbxta, timeless, tipin, tp53, ube2a, ube2al, ube2b, uhrf1, uxt, vrtn, yap1, yy1a, yy1b
